# negative regulation of extrinsic apoptotic signaling pathway

Organism: Bos taurus
Source: Gene Ontology annotations
Aspect: biological process
Evidence codes: IBA biological aspect of ancestor; IEA electronic annotation

Any process that stops, prevents or reduces the frequency, rate or extent of extrinsic apoptotic signaling pathway.

Genes annotated directly (2):
- NOL3 (nucleolar protein 3): involved in, IBA; IEA
- SRC (SRC proto-oncogene, non-receptor tyrosine kinase): involved in, IBA; IEA

Genes annotated directly: involved in, IEA (13):
- BIRC6 (baculoviral IAP repeat containing 6)
- BMP4 (bone morphogenetic protein 4)
- CFLAR (CASP8 and FADD like apoptosis regulator)
- HTT (huntingtin)
- IGF1 (insulin like growth factor 1)
- PARK7 (Parkinsonism associated deglycase)
- PSME3 (proteasome activator subunit 3)
- RELA (RELA proto-oncogene, NF-kB subunit)
- RIPK1 (receptor interacting serine/threonine kinase 1)
- SCG2 (secretogranin II)
- SH3RF1 (SH3 domain containing ring finger 1)
- SIAH2 (siah E3 ubiquitin protein ligase 2)
- TNFAIP3 (TNF alpha induced protein 3)

Further genes annotated to more specific terms (18):
- BRCA1 (BRCA1 DNA repair associated)
- CSF2 (colony stimulating factor 2)
- FAIM (Fas apoptotic inhibitory molecule)
- FAIM2 (Fas apoptotic inhibitory molecule 2)
- FGG (fibrinogen gamma chain)
- GATA1 (GATA binding protein 1)
- GPX1 (glutathione peroxidase 1)
- GRINA (glutamate ionotropic receptor NMDA type subunit associated protein 1)
- GSK3B (glycogen synthase kinase 3 beta)
- HMOX1 (heme oxygenase 1)
- IFI6 (interferon alpha inducible protein 6)
- IL1B (interleukin 1 beta)
- KLF4 (KLF transcription factor 4)
- MAPK7 (mitogen-activated protein kinase 7)
- NOS3 (nitric oxide synthase 3)
- RNF34 (ring finger protein 34)
- TERT (telomerase reverse transcriptase)
- UNC5B (unc-5 netrin receptor B)

Identifier: GO:2001237
Synonyms: negative regulation of extrinsic apoptotic signalling pathway
Parent terms: is a negative regulation of apoptotic signaling pathway; is a regulation of extrinsic apoptotic signaling pathway
Regulates: negatively regulates extrinsic apoptotic signaling pathway
Child terms with annotated genes: negative regulation of extrinsic apoptotic signaling pathway via death domain receptors (12); negative regulation of death-inducing signaling complex assembly (1); negative regulation of extrinsic apoptotic signaling pathway in absence of ligand (9)
